2-methoxy-6-polyprenolphenol 4-hydroxylase activity
Dictyostelium discoideum, Gene Ontology annotations

Catalysis of the reaction: 2-methoxy-6-(all-trans-polyprenyl)phenol + 2 reduced [2Fe-2S]-[ferredoxin] + O2 + 2 H+ = 2-methoxy-6-(all-trans-polyprenyl)benzene-1,4-diol + 2 oxidized [2Fe-2S]-[ferredoxin] + H2O.

Identifier: GO:0120538
Parent terms: is a oxidoreductase activity, acting on paired donors, with incorporation or reduction of molecular oxygen, reduced iron-sulfur protein as one donor, and incorporation of one atom of oxygen
Aspect: molecular function
Evidence codes: IEA electronic annotation

Genes annotated directly (1):
- coq6 (hypothetical protein): enables, IEA
